Organism: Homo sapiens
Source: ChEA3 tissue library, pancreas
Content: genes co-expressed with the factor in samples of this tissue

Co-expressed genes (300):
ACSF2, EPHA2, RECQL4, SLC16A5, PIEZO1, PTBP1P, ARHGAP23, FNDC11, DTX2, POLD1, GJB3, SCRIB, SLC52A3, OSBPL3, SLC2A4RG, BMP4, PPARG, CYBA, LAMA5, FLNB, MBOAT7, RHOF, SLCO3A1, SCAF1, TNFAIP2,
ABHD16B, AGRN, SAMD10, TONSL, ZNF865, GPRC5A, WNT10A, UGT1A4, VSIR, MTA1, TBC1D3C, PCDH1, TNK2, UNC93B1, ZNF341, LPCAT2, KLHDC7A, SLC29A2, SH3BP1, RCCD1, PLAT, SLFN13, RP11-456N14.6, PTGES, PLEKHA7,
TAF4, TBC1D3D, SRMS, RP11-927P21.7, DNAAF3, CRYBG2, SACK1H, MEAK7, CDH24, FANCA, CITED4, SEPTIN9, FOXD4, RNF31, TMEM139, INF2, ADGRF1, UGT1A9, CARD11, INTS1, LIMK1, RBMS2, KIF18B, MPZL2, ADAM8,
NUP62, LMTK3, MYO18A, CHERP, ACTMAP, KIF7, LIG1, ALPG, ARHGAP27, TEDC1, ALDH3B1, RNF223, DOCK5, AMIGO2, HELZ2, CCDC9B, INPP4B, SAPCD2, NDOR1, GRIN2D, SPNS3, LIPE, IQGAP3, TRIOBP, GJD3,
KRT19, PKMYT1, MYEOV, RARG, THEM6, LTB4R2, ITGA3, FBXW10B, DDX11, MPRIP, TBL3, HEXIM2, CNOT3, UNC13D, STYK1, SIM2, DHRS3, PRR12, XYLT2, PAQR4, GTPBP3, NAPRT, WDR90, CAPN1, ZNF579,
SLC44A2, B3GNT3, CEP131, IQANK1, VAV1, NHSL3, TRAF4, CHST6, RNF207, MTND4LP1, GPR39, INPPL1, COASY, ZNF839, ABCA12, ARHGAP39, CDA, KRT7, ZC3H18, SIPA1, DUTP2, SAMD1, PRR15, ITPK1, ZNF707,
MROH6, PLCD3, MORC2, CELSR1, HOXA6, TNRC18, FOXQ1, RP11-434D2.10, FAM111A, FAM110A, TINAGL1, RHBDF2, AC114737.3, ATF6B, MYO19, MICALL1, ANAPC2, TUT1, UGT1A8, DHX58, MILR1, NR2F2, C15orf62, BCL9L, MED15,
FBF1, VGLL1, MGAT4B, RELL2, LRRC45, RPS6KA4, MOV10, GRK2, CACNG6, TMEM129, LRRC14, FBXL19, VSIG10L, AXL, LDHAL6B, WDR24, SPTBN2, LY6E, BCAN, MUC1, HOXB3, PPP1R9B, CEP250, ARHGEF19, PROSER2,
DHX34, DVL1, AP2A1, GET4, HCAR1, UPK3BP1, STRA6, IL15RA, STRN4, DMBT1, ATAD3A, WIZ, PEDS1-UBE2V1, GPR87, LCN2, ANKRD22, TRIM11, UGT1A7, RP11-831F12.3, TRIM31, TBC1D2, MVD, TTC7A, SLC45A3, EZR,
CH17-258A22.4, MAP1S, RHPN1, ZNF628, MED25, E2F1, GNA15, ZNF316, ZDHHC8, TMEM143, LY6K, EHBP1L1, MT-CO1, PNKP, RP4-583P15.15, PRKD2, ZNF512B, DNASE1L1, SLC16A3, UNC5A, MYO1E, SERPINB5, LRRC8A, ALDH16A1, TGM2,
SNAPC4, LAMB3, FDPSP7, SART1, SLCO4A1, SLC52A2, VIPR1, SLC75A1, TSPAN14, SLC1A5, TELO2, ZNF574, ZBED2, DDX12P, TAS1R3, KLHL17, NECAB3, CHAF1A, SLC2A6, DTX2P1, FMNL1, FLII, SSH3, IER5, UGT1A10,
FBXL18, DOK7, BICRA, ANO8, PCNX3, WNT7B, PLEC, UGT1A1, GMEB2, C1orf159, HRH1, FBXL6, RPL23P4, RP11-1166P10.1, DBF4B, SNRPCP19, SLC2A1, SHKBP1, GIPC1, TACC3, IKBKE, GIGYF1, ITGB4, MAD1L1, PLXNB2

Transcription factor: GATA3 (GATA binding protein 3)
